# G52527GH

Organism: Homo sapiens
Source: Enrichr library GlyGen Glycosylated Proteins 2022
Set type: proteins carrying a glycan
Resource: https://www.glygen.org/

Genes (170):
A2M ACE ACE2 ADA2 ADAMDEC1 ADAMTSL2 ADGRD1 ADGRF5 ADGRG6 ADGRL4 AGT AHSG ALCAM ANGPTL4 APOB APOD APOF APOH ART4 ASGR2 ATRN AXL AZGP1 BST2 BTD
C4BPA C4BPB CACNA2D1 CAT CD109 CD163 CD276 CD44 CD48 CDH13 CETP CFH CFHR1 CFHR3 CFHR4 CFI CGA CLU CNDP1 CNTN3 CNTN4 COL6A3 CP CPB2 CPN2
CSF1R CTSD CTSL DCN DSG2 ECE1 ECM1 EGFR EPO ERAP2 ESAM F11 F13B F2 F8 F9 FBN1 FCGBP FGL2 FSHB FZD6 GGT1 GLS GP1BA GP5
GPLD1 HEG1 HGF HGFAC HLA-DPA1 HOXB3 HP HPX HSPG2 ICAM2 IL1RAP IL33R IL6ST ITGA5 ITGB1 ITIH1 ITIH2 ITIH4 JUP KNG1 KRT9 LAMA2 LAMA4 LAMC1 LAMP1
LAMP2 LBP LEPR LGALS3BP LNPEP LPA LRP1 LRRC15 LTBP1 LTF LUM MAN2B2 MASP1 MEGF8 MERTK MET MGAM MMRN1 MMRN2 MPO MSLN NAGLU NAV2 NEO1 OGN
OIT3 OLFM1 ORM1 ORM2 OSMR PDGFB PECAM1 PIGR PIP PLG PLXNB1 PLXNB2 PON1 PRELP PTGDS PTPRC PTPRG PTPRK PTPRM PXDN SCG3 SELENOP SEMA4D SERPINA1 SERPINA3
SERPINA4 SERPINA5 SERPINA6 SERPINA7 SERPIND1 SERPING1 ST3GAL6 SULF2 TEK TF THBS1 TNFRSF21 TNN TNS2 TREML2 TYRO3 UMOD VCAM1 VTN VWF
